# DERL3

Organism: Homo sapiens
Source: Harmonizome dataset Pathway Commons Protein-Protein Interactions
Set type: interacting protein
Association: protein-protein associations from low-throughput or high-throughput protein-protein interaction data
Measurement: association by data aggregation

derlin 3. The protein encoded by this gene belongs to the derlin family, and resides in the endoplasmic reticulum (ER). Proteins that are unfolded or misfolded in the ER must be refolded or degraded to maintain the homeostasis of the ER. This protein appears to be involved in the degradation of misfolded glycoproteins in the ER. Several alternatively spliced transcript variants encoding different isoforms have been identified for this gene. [provided by RefSeq, Oct 2008] (NCBI Entrez Gene Database, 91319)

Genes (5):
ERN1, UBE2J1, MELTF, SERPINA1, AMFR

Link: http://www.ncbi.nlm.nih.gov/gene/91319
